Organism: Arabidopsis thaliana
Source: Gene Ontology annotations
Aspect: biological process
Evidence codes: IEA electronic annotation

Genes annotated directly (2):
- AAP3 (amino acid permease 3): involved in, IEA
- AAP5 (amino acid permease 5): involved in, IEA

Further genes annotated to more specific terms (4):
AAT1 AT4G20100 BAC2 CAT5

GO term: basic amino acid transmembrane transport
The directed movement of basic amino acids from one side of a membrane to the other.
Identifier: GO:1990822
Parent terms: is a amino acid transmembrane transport; is a basic amino acid transport
Child terms with annotated genes: basic amino acid transmembrane export from vacuole (1); L-arginine transmembrane transport (3)
